GO term: nuclear pore central transport channel
Species: Xenopus tropicalis
Database: Gene Ontology annotations
Description: The central substructure of the nuclear pore complex (NPC), through which nucleocytoplasmic transport of RNAs, proteins and small molecules occurs. The central transport channel is filled with FG-nucleoporins, which form a selective barrier and provide a series of binding sites for transporter proteins. Characterized S. cerevisiae FG-nucleoporins include Nup159p, Nup145Np, Nup116p, Nup100p, Nsp1p, Nup57p, Nup49p, Nup42p, Nup53p, Nup59p/Asm4p, Nup60p and Nup1. Characterized vertebrate FG-nucleoporins include Nup214, Nup98, Nup62, Nup54, Nup58/45, NLP1, and Nup153.
Identifier: GO:0044613
Synonyms: nuclear pore central channel; nuclear pore central plug; nuclear pore transport channel
Parent terms: is a nuclear protein-containing complex; part of nuclear pore
Aspect: cellular component
Evidence codes: IBA biological aspect of ancestor

Genes annotated directly: part of, IBA (5):
gin1 nup54 nup62 nutf2 nxt2
